# Dyslipoproteinemias

Organism: Homo sapiens
Source: DisGeNET, all sources
Class: Pathologic Function

Score 0.3 or more (24):
AHR APOB APOE ATP7B BCL3 CETP NR5A2 HP LDLR LEPR LPL PLTP PPARA PPARG NECTIN2 DNAH11 PEX11A VNN1 TOMM40 ANGPTL4 MACO1 ABCG5 NEIL1 KLF14

UMLS: C0598784
